# Schizencephaly

Organism: Homo sapiens
Source: Enrichr library Rare Diseases GeneRIF ARCHS4 Predictions
Set type: genes associated with a disease
Resource: https://www.ncbi.nlm.nih.gov/gene/about-generif

Genes (200):
UCHL1, RPL17P25, EFS, FGFBP3, SSBP3, ZNF532, SHOX, LHX2, RGMA, RP11-473P24.2, MEX3A, FZD3, NACAD, ZIC1, NINL, REEP2, APC2, DCLK2, FAM171A1, ZNF462, ST8SIA2, ZNF618, NKAIN1, STMN4, NAV1,
ZNF428, MAP1B, TPSG1, CPT1C, NPM1P40, DCLK1, SALL2, MAP6, NMNAT2, DALRD3, NLGN2, STOX2, IL17RD, ZFHX2, DPYSL4, NEDD4L, AC017080.1, LRRC37A, SEMA6A, BRSK2, CNTFR, BASP1, CACNG7, ARHGAP33, MAGED4B,
RTF1, SBK1, ZBTB8B, AGPAT4, NDN, DPYSL5, CNIH2, PPARA, HNRNPA1P40, RP11-325O24.5, PRR36, ATCAY, NAT14, STMN2, CELF5, ZBTB8A, RRN3P3, ZNF397, GTF2IP1, SRGAP3, AFDN, CRB2, SOX21, DTX3, ZNF48,
APBA2, GAL3ST4, GPC2, SPINK9, AGAP1, CELF3, CADM4, INA, RUFY3, TYRO3, SEPTIN3, ELFN1, RP5-878I13.1, AL354828.2, MAP2, MAPT, RPL17P37, RP3-403A15.5, TCEAL5, CLIP3, GMFB, CDH4, LHX5, ANO8, IGF2BP2,
GPM6A, NOVA2, ZFTA, GDF11, PGM5P2, TSPAN11, LRRC4B, DRAXIN, SOX1, ABAT, ELAVL4, GNG4, ELAVL3, CTD-2218G20.1, RP11-283C24.2, CENPV, PRRT2, CTNND2, GDAP1L1, ARID3A, TUBB2A, GAREM2, SOX12, SIX3, DDAH2,
HMGN1P14, RP11-83J16.3, NPIPA3, POU3F3, MAGED4, NOVA1, PCGF2, KIF5C, ARVCF, FIMP1, SCUBE1, ENO2, ZFHX4, GJD2, KIF1B, SDC3, RCOR2, CHD7, CACNA1A, AC007365.4, TTC3, SHC2, TCAF1, RND2, FOXG1,
NICOL1, PCBP4, MAST1, ITSN1, FXYD6, TSPAN18, FAM171A2, SLITRK5, EMX2, RNF122, BTBD7P1, EFR3B, KLC1, RPS15AP38, TUBB3, CTXN1, RGS12, HNRNPA1P54, CTNNA2, RP11-382A20.3, NKAIN4, SLIT1, LINGO1, VANGL2, RP11-93O17.2,
MAGEF1, MORN4, SLITRK4, CRMP1, MSANTD3-TMEFF1, DPYSL3, AUTS2, ISLR2, NCAM1, RPS15AP11, SYT11, MYT1, PCDHGB6, TUBA1A, ZNF423, RP11-61F5.1, GAP43, KIF3A, DNAJB5, HTATSF1P1, PHF21B, ZSCAN18, FEZF2, CASTOR3P, MARCKSL1
